# mitochondrial RNA metabolic process

Organism: Candidozyma auris
Source: Gene Ontology annotations
Aspect: biological process
Evidence codes: IEA electronic annotation

The chemical reactions and pathways involving RNA transcribed from the mitochondrial genome and occurring in the mitochondrion.

Genes annotated directly (1):
- B9J08_005299: acts upstream of or within, IEA

Further genes annotated to more specific terms (3):
- B9J08_002044
- B9J08_003242
- B9J08_003727

Identifier: GO:0000959
Parent terms: is a RNA metabolic process
Child terms with annotated genes: mitochondrial RNA processing (2); mitochondrial transcription (1); transcription initiation at mitochondrial promoter (1); mitochondrial tRNA processing (1)
